# Factor X deficiency congenital

Organism: Homo sapiens
Source: Enrichr library Rare Diseases AutoRIF ARCHS4 Predictions
Set type: genes associated with a disease
Resource: https://amp.pharm.mssm.edu/geneshot/

Genes (200):
A1CF ABR ACAP3 ACP2 ADH1C AGAP3 AGT AKR7A3 ALDH4A1 ALDOB AMBP ANG ANPEP APH1A APLP2 APOC1 APOC3 APOC4-APOC2 ARHGEF10L ARHGEF11 ARL8A ASGR2 ATN1 ATP1A1 ATRN
ATXN7L3 BCL2L2 C1orf115 C2 C3 C4A CALM3 CAMTA2 CAPNS1 CCL15-CCL14 CD81 CDC42BPB CDC50A CDHR2 CDHR5 CEP170B CES2 CFB CHMP4B CHPF CIC CLIP2 CLPTM1 CLSTN3 COL18A1
CRAT CREB3L3 CRYL1 CTIF CTSA CTSD CTSZ CYP27A1 CYP2D6 CYP4F12 CYP4F2 DAB2IP DGAT1 DNAJB2 DNAJC5 DYNLL2 ENTPD5 ENTPD6 EPB41L3 EPHX1 EPS8L2 EPS8L3 F2 FABP1 FAM168B
FAM20C FCGRT FTCD FURIN G6PC1 GC GDI1 GJB1 GLUD1 GLYCTK GNA11 GNAS GNB1 GRAMD4 GRINA GRN HGD HNF4A HPN INF2 ITIH1 ITIH3 ITPK1 KHK KIAA2013
LAMP1 LRP1 LRP5 MAOB MAPK8IP3 MEGF8 MGAT4B MINK1 MLXIPL MMP15 MOGAT2 MOGS MST1 MTSS2 MYO1D NAGLU NBL1 NDFIP1 NDST1 NFE2L1 NOMO1 NOMO2 NPTN NR1H4 NR1I2
NUCB1 OGFR OTC PAH PCK1 PCK2 PGAP6 PIP5K1C PLCB3 PLD3 PLEKHM2 PLXNB2 PNPLA6 POR PPP1R12C PPP6R2 PRAP1 PROC PTPN23 RALGDS RNF128 RRBP1 RUSF1 RXRA SBF1
SCARB2 SDF4 SEC16B SELENOP SEMA4G SERINC2 SERPINA1 SERPINF2 SIRPA SLC17A4 SLC22A23 SLC22A7 SLC27A4 SLC2A2 SLC38A10 SLC38A3 SLC39A5 SLC39A7 SLC5A9 SLCO2B1 SORBS3 SOWAHA SPTAN1 SRC SYT7
TAOK2 TBC1D9B TEF TGOLN2 TM4SF5 TMBIM1 TMEM127 TMEM176A TMEM176B TMEM259 TMEM63B TOLLIP TOM1L2 TP53INP2 TPCN1 TPRG1L TTYH3 USF2 USH1C VAV2 VIL1 VTN WBP2 ZER1 ZSWIM8
